Organism: Arabidopsis thaliana
Source: Gene Ontology annotations
Aspect: molecular function
Evidence codes: EXP inferred from experiment; IDA direct assay; IEA electronic annotation; ISS sequence or structural similarity; TAS traceable author statement

Genes annotated directly (4):
- AT1G78500 (Terpenoid cyclases family protein): enables, TAS PMID:11247608
- LUP1: enables, EXP PMID:10930257; EXP PMID:11247608; IDA PMID:15989315; EXP PMID:17107079; 2 more
- LUP2: enables, IEA
- PEN3: enables, ISS PMID:11247608

GO term: lupeol synthase activity
Catalysis of the reaction: (S)-2,3-epoxysqualene = lupeol. This reaction is the cyclization of (S)-2,3-epoxysqualene (2,3-oxidosqualene) to lupeol.
Identifier: GO:0042299
Synonyms: oxidosqualene:lupeol cyclase activity
Parent terms: is a oxidosqualene cyclase activity
